mRNA_DNMT3B_19796622
Homo sapiens, Harmonizome dataset ESCAPE Omics Signatures of Genes and Proteins for Stem Cells

Study: PMID:19796622
Set type: PubMedID
Association: gene-PubMedID associations by PubMedID of publication reporting gene signature
Measurement: association by data aggregation

Positive association (253):
MUC4, TSPAN32, H3C2, APOB, COL5A2, CARTPT, LDB2, HBE1, ADH4, FREY1, TCF21, RALY, ENTPD2, DNAI7, PLPPR4, LDLRAD4, RNF223, ZBTB42, WIPF1, FANCD2, GPR55, ZNF189, GCGR, ENDOU, PRTN3,
MALL, BOC, MYBL2, OPN4, KPNA7, NPM3, MTARC1, NFE2, COL4A5, NOXA1, TMEM213, GDF11, PLAC1, SLC44A3, PRKAR1B, CLEC2L, FRZB, PTPN20, LRFN1, MYBPC1, KHDC1L, ERG, EFCAB9, XKR4, JRKL,
SLC5A7, PBLD, SLCO2A1, PCDHAC2, TSPEAR, LYRM1, DKK1, SLC26A9, C1QTNF9, GRAMD1C, ENTREP2, FGF20, KL, POU4F3, SEZ6, SERPINB10, TMEM217, ITGB8, RTL8B, UBE2QL1, AHSP, SLC5A1, NPY, ZNF334, RTL1,
FOXA2, ALOX15, GCNT3, RBM46, EHBP1, FFAR4, SLC25A18, PDE7B, LOX, PRG4, GRID2, GLIPR1, PAX2, BRINP2, RGS1, H4C3, CXCL5, STMN4, NOSTRIN, DAAM2, CDH17, SLC35G2, ZNF711, SPINK5, TCAM1P,
CHTF8, ADORA2A, SLC18A3, TBC1D30, CLEC4G, MNX1, TLX3, CPLX2, SHE, SOX17, MYOZ3, LHX3, AOC3, TPPP, AEBP2, CABS1, ARL6IP5, ICAM2, SAPCD1, CSTA, IRS1, FOXF2, TAS1R2, CDKN2A, IRS4,
SYNPO2L, DLG4, MED12, LTC4S, POF1B, CLVS2, TERB1, HOXA2, DCLK1, KLK6, TMEM35A, TMPRSS11D, ACP7, CYP4F12, WFDC1, IL31, SSMEM1, GUCA2A, TRIM43, NAALADL1, ST8SIA4, ATG9A, CD27, STON1, AFF2,
IL24, HHAT, ALOX12P2, AK5, ADIPOQ, SLC51A, MPST, WNT3A, SH3PXD2A, MID2, LOC102723899, KRT9, GRIP2, STK32C, CRYBA4, NEFM, IL7R, HESX1, HSPB2, PIGT, NIPAL2, OBSCN, KLK3, CIDEC, ITGB6,
TFEC, LRRC10, SYNPR, MROH2B, CDX2, XAF1, LHX1, HSD17B6, TGFB2, CAMK2A, CHRNB2, CYSRT1, RASD1, ARHGAP20, SOWAHB, MFSD6, EVX1, PP2D1, HS3ST4, TMEM252, DYRK4, DRAM1, SLCO1A2, KCNE3, RFX4,
TGOLN2, GATA6, HSPB3, HPSE, FAM3D, TNNI3K, DCSTAMP, RSPH6A, C6orf141, ICA1L, AADAC, SOHLH1, SLC10A4, ZBTB33, IL10RA, SPACA4, LOC102723903, PRSS23, PRDM16, TMEM100, CAV2, TATDN2, POU5F1, DEFB119, TACSTD2,
LCTL, KCNH5, SNN, LEMD1, GAL3ST1, PLA2G12B, PTGS2, FAM221B, ITGA11, TBC1D21, MS4A7, MYL10, ASTN1, SUSD1, GUCY1B1, C2CD4D, UROC1, DNAJC11, XKR6, ITGAM, P2RY12, OR51I2, CES5A, ADAM12, CRYGN,
SOX7, RAD51D, PTPRB

Negative association (162):
ABCA13, ABCA6, ACTL7B, ADAMTS5, AIRN, ALCAM, ALDH1A3, ANKK1, ARMC3, BHMT, C1orf146, CASP4, CCDC180, CDC42EP2, CDH12, CDX1, CLDN15, CLDN20, CMKLR1, CMTM1, CMTM2, CNTN1, CNTN5, CPA5, CRYGC,
CXCL3, DMRTC1B, ELAPOR2, EPAS1, FGA, FLG, FLG2, FOXC2, G6PC1, GALNT5, GARIN5B, GBP5, GDAP1, GIMAP7, GML, GNG4, GPR139, GPR161, GVINP1, GYS2, HABP2, HAPLN1, HBZ, HOXA13, HOXD4,
HSD17B2, HTR3A, IFNA13, IGHV1-69, IKZF2, IL31RA, IL36B, INSL5, KCNK15, KCNMB2, KIFC1, KRT34, KRTAP3-2, KRTAP5-5, LALBA, LCE3B, LILRB4, LRIG2, LRRC32, LSMEM1, MBD5, MBL2, MGAT4C, MICAL2, MKRN2OS,
MMP16, MTNR1B, MYH11, NHLH1, NTNG1, NXPE2, NXPH1, OPRK1, OR10G3, OR12D2, OR1I1, OR52B4, OR52N1, OR5K1, OR6N2, OR8G1, OR8K1, OTUD6A, P2RX2, PAK5, PAPPA, PAPPA2, PCDH15, PCDHA8, PCDHB11,
PCDHB12, PCDHGB7, PDE11A, PDZRN4, PGK2, PITX1, PLA2G4C, POU6F2, PPFIA2, PPP3R2, PRM2, PROK1, PROK2, PROZ, PRR9, PRSS37, PTCHD4, RAB9B, RANBP3L, RGS12, RGS5, RIBC2, RIPOR2, RNASE13, RTP3,
S100B, SAMD11, SAXO1, SCML4, SEMA7A, SERPINA11, SERPINE3, SGCA, SGCZ, SH3RF2, SHBG, SIT1, SLC18A2, SLC28A2, SLC6A17, SLC9A9, SMR3A, SNHG14, SP2, SPOCK3, SPZ1, ST3GAL6, STARD6, TAT, THBD,
TMC2, TMEM273, TMEM89, TNMD, TNP2, TRIM15, TRPM3, UGT2B10, USP9Y, VTCN1, WFDC12, XCR1
